Organism: Homo sapiens
Source: GeneSigDB
Tissue: Endometrial
Study organism: Human
Platform: RT-PCR
Source paper: PMID 11741749, Table41

Genes (4):
- CHRNA2 (cholinergic receptor nicotinic alpha 2 subunit)
- OXR1 (oxidation resistance 1)
- TAB2 (TGF-beta activated kinase 1 (MAP3K7) binding protein 2)
- TUSC3 (tumor suppressor candidate 3)

Signature: Endometrial_Fabjani02_7genes
Table 4: Frequency of LOH in endometrial hyperplasia and cancer specimensa a EH  endometrial hyperplasia; EC  endometrial cancer; LOH  Loss of heterozygosity.
